cell cortex of cell tip
Schizosaccharomyces pombe, Gene Ontology annotations

The region directly beneath the plasma membrane at the cell tip. The cell tip is the region at either end of the longest axis of a cylindrical or elongated cell.

Identifier: GO:0051285
Synonyms: cell cortex of cell end
Parent terms: is a cell cortex region; part of cell tip
Child terms with annotated genes: cell cortex of non-growing cell tip (4); cell cortex of growing cell tip (19)
Aspect: cellular component
Evidence codes: EXP inferred from experiment; HDA high-throughput direct assay; IBA biological aspect of ancestor; IDA direct assay; IEA electronic annotation

Genes annotated directly (65):
- apl1 (AP-2 adaptor complex subunit Apl1): is active in, IDA PMID:26749213
- apl3 (AP-2 adaptor complex subunit Alp3): is active in, IDA PMID:26749213
- apm4 (AP-2 adaptor complex subunit Apm4): is active in, IDA PMID:26749213
- arf6 (ADP-ribosylation factor-like protein Arf6): is active in, IDA PMID:18060866
- arp2 (ARP2/3 actin-organizing complex actin-related protein subunit Arp2): is active in, IDA (existence overlaps mitotic M phase) PMID:10588653
- arp3 (ARP2/3 actin-organizing complex actin-related protein subunit Arp3): is active in, IDA PMID:8978671; IDA PMID:9765059
- bgs1 (primary septum and spore wall linear 1,3-beta-glucan synthase catalytic subunit Bgs1): is active in, IDA PMID:24146635
- bun107 (WD repeat-containing protein): is active in, HDA PMID:10759889
- cam1 (calmodulin): is active in, EXP PMID:37531259
- cam2 (myosin I light chain Cam2): is active in, IDA (existence overlaps mitotic interphase) PMID:17202724; EXP PMID:37531259
- cdc3 (profilin): is active in, IDA PMID:8207058
- cdc42 (Rho family GTPase Cdc42): is active in, IDA PMID:19646873; IDA PMID:24146635
- chr4 (SEL1/TPR repeat protein1, 3-beta-glucan synthase regulatory factor Chf3/Chr4): is active in, IDA (existence overlaps mitotic interphase) PMID:22905165
- cmk2 (MAPK-activated protein kinase Cmk2): is active in, IDA PMID:12135745
- cyk3 (cytokinesis protein Cyk3): is active in, IDA (existence overlaps mitotic interphase) PMID:22573890
- end4 (clathrin adaptor End4): is active in, IDA (existence overlaps mitotic M phase) PMID:37831774
- etd1 (Spg1-binding protein Etd1): is active in, IDA (existence overlaps mitotic interphase) PMID:15933715; EXP (existence overlaps mitotic interphase) PMID:19736319
- exo70 (exocyst complex subunit Exo70): is active in, IDA PMID:41171630
- fic1 (contractile ring-membrane anchor Fic1): is active in, IDA (existence overlaps mitotic interphase) PMID:23093943
- for3 (formin For3): is active in, IDA (existence overlaps mitotic interphase) PMID:11696322; IDA PMID:12415007; IDA PMID:19646873; IDA PMID:23051734
- gap1 (GTPase-activating protein Gap1): is active in, IDA (existence overlaps mitotic cell cycle phase) PMID:29453312
- gef1 (RhoGEF for Cdc42 (Gef1)): is active in, IDA PMID:24146635
- gyp3 (GTPase-activating protein Gyp3): is active in, IDA PMID:40931936
- hob3 (BAR adaptor protein Hob3): is active in, IDA PMID:17363901
- kin1 (MARK/PAR-1 kinase Kin1): is active in, IDA PMID:20624220; EXP (existence overlaps mitotic M phase) PMID:37746062
- mal3 (microtubule-binding protein Mal3): is active in, IDA PMID:15062095
- mod5 (Tea1-anchoring protein Mod5): is active in, IDA PMID:12789340
- mor2 (morphogenesis protein Mor2): is active in, IDA (existence overlaps mitotic cytokinesis) PMID:16096637
- myo1 (myosin I myo1): is active in, IDA (existence overlaps mitotic interphase) PMID:11260263
- myo52 (myosin type V): is active in, IDA PMID:24146635
- nif1 (SEL1/TPR repeat protein, protein kinase inhibitor Nif1): is active in, IDA PMID:19474792
- orb6 (serine/threonine protein kinase Orb6): is active in, IDA (existence overlaps mitotic interphase) PMID:12646585; IDA PMID:19646873
- pck1 (protein kinase C (PKC)-like Pck1): is active in, EXP (existence overlaps mitotic M phase) PMID:37746062
- pob1 (Boi family protein): is active in, IDA (existence overlaps mitotic interphase) PMID:10436025
- pom1 (DYRK family cell polarity protein kinase Pom1): is active in, IDA PMID:11230130; IDA PMID:19474792; IDA PMID:21703453; EXP (existence overlaps mitotic M phase) PMID:37746062
- pos1 (protein Pos1): is active in, IDA PMID:25428987
- pub2 (HECT-type ubiquitin-protein ligase E3 Pub2): is active in, IDA PMID:11956316; IDA PMID:18418059
- pun1 (SUR7 family protein): is active in, IDA PMID:21900489; IBA
- ras1 (GTPase Ras1): is active in, IDA (existence overlaps mitotic cell cycle phase) PMID:29453312
- rga1 (Rho-type GTPase-activating protein Rga1): is active in, IDA PMID:11737264
- rga3 (Rho-type GTPase-activating protein Rga3): is active in, HDA PMID:10759889
- rga7 (Rho-type GTPase-activating protein Rga7): is active in, IDA (existence overlaps mitotic M phase) PMID:21885283; IDA (existence overlaps mitotic interphase) PMID:21885283; IDA PMID:41144523
- rga8 (putatiRho-type GTPase-activating protein Rga8): is active in, IDA (existence overlaps mitotic interphase) PMID:14506270; IDA (existence overlaps mitotic interphase) PMID:21885283
- rgf1 (RhoGEF family guanine nucleotide exchange factor Rgf1): is active in, IDA (existence overlaps mitotic interphase) PMID:16324155; IDA (existence overlaps mitotic interphase) PMID:16421249 | located in, IEA
- rgf2 (RhoGEF for Rho1 Rgf2): is active in, IDA (existence overlaps mitotic interphase) PMID:16324155 | located in, IEA
- rng10 (protein Rng10): is active in, IDA PMID:41144523
- sbg1 (actinomyosin ring linker protein Sbg1): is active in, IDA PMID:27898700
- scd1 (RhoGEF Scd1): is active in, IDA PMID:19646873; IDA PMID:24146635; IDA (existence overlaps mitotic interphase) PMID:29930085
- sec2 (guanyl-nucleotide exchange factor Sec2): is active in, IDA PMID:27630265
- sec3 (exocyst complex subunit Sec3): is active in, IDA (existence overlaps mitotic interphase) PMID:22891673; IDA PMID:41171630
- sec6 (exocyst complex subunit Exo3): is active in, IDA PMID:24146635
- shk1 (PAK-like kinase Shk1): is active in, EXP (existence overlaps mitotic M phase) PMID:37746062
- sle1 (protein sle1): is active in, IDA PMID:22869600
- slm1 (cytoskeletal signaling protein): is active in, IDA PMID:21900489
- ssm4 (dynactin microtubule-binding subunit, p150-Glued Ssm4): is active in, IDA (existence overlaps meiotic prophase I) PMID:15509865
- ssp1 (calcium/calmodulin-dependent (CaMKK) protein kinase Ssp1): is active in, IDA (existence overlaps cellular response to stress) PMID:10233158; IDA (existence overlaps cellular response to salt stress) PMID:24451546
- syb1 (synaptobrevin family receptor): is active in, IDA (existence overlaps mitotic interphase) PMID:12565827; EXP PMID:23709180
- syt22 (guanyl-nucleotide exchange factor): is active in, IDA PMID:19431238
- tea1 (cell end marker Tea1): is active in, IDA PMID:15936270; IDA (existence overlaps mitotic interphase) PMID:29930085; IBA
- tea2 (kinesin family plus-end directed microtubule motor Tea2): is active in, IDA (existence overlaps mitotic interphase) PMID:12894167; IDA (existence overlaps mitotic interphase) PMID:15177031
- tea3 (cell end marker Tea3): is active in, EXP PMID:12007420; IDA PMID:12007420; IBA
- tea4 (tip elongation aberrant protein Tea4): is active in, IDA PMID:15809031; IDA PMID:17895368
- tip1 (CLIP170 family protein Tip1): is active in, IDA (existence overlaps mitotic interphase) PMID:11007487; IDA (existence overlaps mitotic interphase) PMID:15177031
- ucp3 (GTPase-activating protein Ucp3): is active in, EXP PMID:34958661
- ync13 (Munc family exocytic/endocytic regulator Ync13): is active in, IDA PMID:41144523

Further genes annotated to more specific terms (7):
bgs4, dis2, dma1, meu17, rho1, sec8, spa2
